ximelagatran
Homo sapiens, Harmonizome dataset CTD Gene-Chemical Interactions

A member of the class of azetidines that is melagatran in which the carboxylic acid group has been converted to the corresponding ethyl ester and in which the amidine group has been converted to the corresponding amidoxime. A prodrug for melagatran, ximelagatran was the first orally available direct thrombin inhibitor to be brought to market as an anticoagulant, but was withdrawn in 2006 following reports of it causing liver damage. (Chemical Entities of Biological Interest Ontology, CHEBI_65172)

Link: http://ctdbase.org/detail.go?type=chem&acc=C426686
Set type: chemical
Association: gene-chemical associations by manual literature curation
Measurement: association by literature curation

Genes (1):
- F2 (coagulation factor II, thrombin)
